Organism: Rattus norvegicus
Source: Rat Genome Database disease ontology annotations
Evidence codes: ISO sequence orthology

Genes annotated directly (3):
- Dguok: ISO from CTD PMID:26342080
- Mpv17 (mitochondrial inner membrane protein MPV17): ISO from ClinVar PMID:16199547
- Samhd1 (SAM and HD domain containing deoxynucleoside triphosphate triphosphohydrolase 1): ISO from CTD PMID:26342080

Disease: Deoxyguanosine Kinase Deficiency
Identifier: DOID:9000761
Synonyms: Dguok-Related Mitochondrial Dna Depletion Syndrome; Hepatocerebral Mitochondrial Dna Depletion Syndrome; Mitochondrial Dna Depletion Syndrome, Hepatocerebral Form
Parent terms: is a mitochondrial metabolism disease
